Gene list: Long-chain Fatty Acid Metabolic Process (GO:0001676)
Species: Homo sapiens
Database: Enrichr library GO Biological Process 2026
Set type: genes annotated to a Gene Ontology biological process
Resource: http://www.geneontology.org/

Genes (88):
- ABCD1 (ATP binding cassette subfamily D member 1)
- ABCD3 (ATP binding cassette subfamily D member 3)
- ABHD12 (abhydrolase domain containing 12, lysophospholipase)
- ABHD6 (abhydrolase domain containing 6, acylglycerol lipase)
- ACAA1 (acetyl-CoA acyltransferase 1)
- ACAD9 (acyl-CoA dehydrogenase family member 9)
- ACADL (acyl-CoA dehydrogenase long chain)
- ACOT1 (acyl-CoA thioesterase 1)
- ACOT2 (acyl-CoA thioesterase 2)
- ACOT4 (acyl-CoA thioesterase 4)
- ACOT6 (acyl-CoA thioesterase 6)
- ACOT8 (acyl-CoA thioesterase 8)
- ACOT9 (acyl-CoA thioesterase 9)
- ACSBG1 (acyl-CoA synthetase bubblegum family member 1)
- ACSBG2 (acyl-CoA synthetase bubblegum family member 2)
- ACSL1 (acyl-CoA synthetase long chain family member 1)
- ACSL3 (acyl-CoA synthetase long chain family member 3)
- ACSL4 (acyl-CoA synthetase long chain family member 4)
- ACSL5 (acyl-CoA synthetase long chain family member 5)
- ACSL6 (acyl-CoA synthetase long chain family member 6)
- ADTRP (androgen dependent TFPI regulating protein)
- AIG1 (androgen induced 1)
- ALOX12 (arachidonate 12-lipoxygenase, 12S type)
- ALOX12B (arachidonate 12-lipoxygenase, 12R type)
- ALOX15 (arachidonate 15-lipoxygenase)
- ALOX15B (arachidonate 15-lipoxygenase type B)
- ALOX5 (arachidonate 5-lipoxygenase)
- ALOXE3 (arachidonate epidermal lipoxygenase 3)
- ASAH2 (N-acylsphingosine amidohydrolase 2)
- AWAT1 (acyl-CoA wax alcohol acyltransferase 1)
- CPT1A (carnitine palmitoyltransferase 1A)
- CPT2 (carnitine palmitoyltransferase 2)
- CYP1A1 (cytochrome P450 family 1 subfamily A member 1)
- CYP1A2 (cytochrome P450 family 1 subfamily A member 2)
- CYP1B1 (cytochrome P450 family 1 subfamily B member 1)
- CYP2C19 (cytochrome P450 family 2 subfamily C member 19)
- CYP2C8 (cytochrome P450 family 2 subfamily C member 8)
- CYP2C9 (cytochrome P450 family 2 subfamily C member 9)
- CYP2D6 (cytochrome P450 family 2 subfamily D member 6 (gene/pseudogene))
- CYP2D7 (cytochrome P450 family 2 subfamily D member 7 (gene/pseudogene))
- CYP2E1 (cytochrome P450 family 2 subfamily E member 1)
- CYP2J2 (cytochrome P450 family 2 subfamily J member 2)
- CYP3A4 (cytochrome P450 family 3 subfamily A member 4)
- CYP4A11 (cytochrome P450 family 4 subfamily A member 11)
- CYP4A22 (cytochrome P450 family 4 subfamily A member 22)
- CYP4F11 (cytochrome P450 family 4 subfamily F member 11)
- CYP4F12 (cytochrome P450 family 4 subfamily F member 12)
- CYP4F2 (cytochrome P450 family 4 subfamily F member 2)
- CYP4F3 (cytochrome P450 family 4 subfamily F member 3)
- CYP4F8 (cytochrome P450 family 4 subfamily F member 8)
- CYP4Z1 (cytochrome P450 family 4 subfamily Z member 1)
- DAGLA (diacylglycerol lipase alpha)
- DAGLB (diacylglycerol lipase beta)
- ELOVL1 (ELOVL fatty acid elongase 1)
- ELOVL2 (ELOVL fatty acid elongase 2)
- ELOVL3 (ELOVL fatty acid elongase 3)
- ELOVL5 (ELOVL fatty acid elongase 5)
- ELOVL6 (ELOVL fatty acid elongase 6)
- EPHX1 (epoxide hydrolase 1)
- FAAH (fatty acid amide hydrolase)
- FAAH2 (fatty acid amide hydrolase 2)
- FADS1 (fatty acid desaturase 1)
- FADS2 (fatty acid desaturase 2)
- GLYATL2 (glycine-N-acyltransferase like 2)
- GPX1 (glutathione peroxidase 1)
- GPX4 (glutathione peroxidase 4)
- GSTA1 (glutathione S-transferase alpha 1)
- GSTM2 (glutathione S-transferase mu 2)
- GSTM4 (glutathione S-transferase mu 4)
- GSTP1 (glutathione S-transferase pi 1)
- HACL1 (2-hydroxyacyl-CoA lyase 1)
- LTC4S (leukotriene C4 synthase)
- MGLL (monoglyceride lipase)
- PLA2G10 (phospholipase A2 group X)
- PLA2G4A (phospholipase A2 group IVA)
- PLA2G4B (phospholipase A2 group IVB)
- PLA2G4C (phospholipase A2 group IVC)
- PNPLA3 (patatin like domain 3, 1-acylglycerol-3-phosphate O-acyltransferase)
- PNPLA8 (patatin like domain 8, phospholipase A2)
- PTGR1 (prostaglandin reductase 1)
- PTGS2 (prostaglandin-endoperoxide synthase 2)
- SCP2 (sterol carrier protein 2)
- SLC27A1 (solute carrier family 27 member 1)
- SLC27A2 (solute carrier family 27 member 2)
- SLC27A3 (solute carrier family 27 member 3)
- SLC27A4 (solute carrier family 27 member 4)
- SLC27A5 (solute carrier family 27 member 5)
- SLC27A6 (solute carrier family 27 member 6)
